superpathway of tetrahydrofolate biosynthesis and salvage
Saccharomyces cerevisiae, YeastCyc, ConsensusPathDB

Genes (8):
ABZ2, ABZ1, FOL2, DFR1, ADE8, FOL1, MIS1, FOL3
